Set: HUH1
Species: Homo sapiens
Database: Harmonizome dataset CCLE Cell Line Gene Expression Profiles
Description: cell line derived from liver (Cancer Cell Line Encyclopedia)
Set type: cell line
Association: gene-cell line associations by differential expression of gene across cell lines
Measurement: gene expression by microarray

High expression (467):
VNN1, HAO1, HCN4, STPG2, ABCC2, HHIPL2, ABCA4, GLTPD2, LINC00488, CFHR2, GSTA1, FGL1, MAIP1, RNF115, SPRYD4, PUS1, BBOX1, BAAT, GCKR, AKR1C4, ACOT12, VSIG1, NR0B1, ABCB6, SLC29A3,
MIA2, AADAC, GLA, PRSS37, ZNF229, ANGPTL3, OR1J4, HPD, ADORA2A-AS1, SCGB1C1, ADH1C, UGT2B4, C8B, ORM1, APOH, VSIG10L, TBC1D12, RGN, MPDU1, MAP2, DDX51, ENTPD5, SLC16A7, SLCO2B1, AFM,
ASPA, CYP2C9, POLR3C, TRPM6, TGM3, CD163, ORM2, NSUN3, SLC7A9, ETFB, CNPY2, RBM19, VPS13D, CYP4A11, AKR1B10, B3GALT1, SLC8B1, GATM, CRIP3, C3orf85, TMEM220, GC, APCS, HAMP, ADH1A,
SLC5A9, A1CF, F2RL2, TM4SF5, PIGC, PTGR1, SLC5A11, JAKMIP3, DNAH12, DAZAP2, TRPV1, FCRL4, UGT2A3, NRCAM, CPB2, SOST, TF, C6, KRT83, ALDH3A2, MID1IP1, ASGR1, GLP2R, RBP4, SLC26A6,
CYP1A1, CYP2C19, ORC2, ACMSD, LIPC, CREB3L3, IDH1, ANG, SLC22A9, ALB, ITIH2, ADH6, C8A, SLC23A1, SLC47A1, MBL2, EPHX1, ZNF746, G6PD, SLC38A6, SLC25A44, CYB561D2, LINC00862, DNTTIP2, PRODH2,
ZFAND2A, RAB35, STBD1, SERPINA10, AHSG, SERPINC1, CIDEC, CDHR2, NMB, SLC22A11, MTTP, LOC100505985, INGX, FMO9P, SLC23A3, HKDC1, ERICH6, ALDOB, EPS8L3, ADAM23, BCS1L, TRIM78P, SLC25A18, RASL12, APOB,
SPECC1, ANKRD33, APOA2, ALOX12P2, SLC51B, ABCA6, SFSWAP, VNN3P, AANAT, ABCB11, SEC16B, GLYCTK, AMBP, HJV, ADH4, OSGIN1, NME6, SPINK1, ASGR2, SULT2A1, HP, IL17RE, AKR1C1, PAQR9, SERPIND1,
PGD, TYRO3, RNF25, AGTR1, NOP58, DUSP9, CRP, C9, LINC00311, TNPO1, ATP6AP2, AAMP, LBP, PON1, TAAR3P, CBR1, ETFA, CYP2C18, ONECUT1, POR, F2, H1-1, HMOX1, TACR1, GLDN,
OTUD7B, TCF24, EMC6, KRT38, ALDH1L1, CLEC2L, TALDO1, BMP2, GPR135, GABRE, NBEAL1, FUOM, HGD, TMED5, SPATA31F1, NR1H4, UGT2B15, UPB1, GYS2, ANGPTL8, NCF2, ORMDL2, CYP17A1, ATF7, SCAND1,
TP53I3, EMC7, CABYR, NOP9, GRB14, NPC1L1, HABP2, CFAP52, NOP10, APOC3, TMEM208, AMT, CP, PRAP1, TEKTL1, INO80D, PRR23E, ABCD3, NPB, LIN7A, PRG4, TDP2, OPN3, NUDT17, NUP35,
KNG1, CREG1, RPL10L, PELP1, SYT2, GCNT4, SLC40A1, NGDN, CDHR5, FGB, FGA, FTL, LSG1, ZFYVE19, VTN, KRTAP1-3, KRT71, LRP1B, SLC35C1, F5, IFNW1, GPATCH4, C5, C2, ZGPAT,
PAH, NPBWR2, ATIC, RSPH4A, MFAP1, GCLM, CERS2, RBMXL2, AFP, RRP12, AFG2B, SERPINA6, FLVCR1-DT, GCN1, AGT, CFHR5, NIPA1, TTR, TYW5, METTL8, PRRC2C, UGT1A6, EMC4, NEURL2, NMRAL2P,
SLC19A3, OSGIN2, CLUH, PLA2G12B, NAT8, APOA1, ATE1, CPLX2, LOC388780, PECR, C5orf47, PRM3, BHMT2, CYP2B6, ABHD4, TRIM31, TSPAN7, ATG101, AACSP1, LOC100506922, OR51B2, MTNR1B, TIMM22, MTARC2, ALDH1A1,
DHX34, SFXN5, MLN, DUSP12, PRKACG, FASTKD2, EZHIP, ZNF300P1, SLC30A10, OR51B5, ALG3, C15orf32, TMT1B, NPY1R, AKR1D1, PCARE, CPN2, MAT1A, OR51B6, FABP1, TREML3P, MSC, AKAP10, CDAN1, AGMAT,
SRXN1, TAS2R7, SERPINA1, MRO, RBMS1, OR7C2, BMP6, ARG1, PNMA3, CYP24A1, CALCR, RBM24, ACADVL, RIT1, CLCN2, PALS2, DNAJC27-AS1, LOC644135, MIR9-1HG, GIP, BICDL1, REC114, KLHL31, OR2C3, GSTM3,
IGFBP1, DCDC1, CCL16, LOC100506236, CPS1-IT1, SMCR8, HSD17B6, HNF1A, CRYGN, LOC100130111, SLC25A2, FGG, SCARNA17, AGPAT2, FERD3L, XPNPEP2, GLMP, TOMM40L, LOC400620, FUCA2, ACOX2, SHROOM1, FBXO30, PMF1, ADH1B,
IL17RC, DDX27, PHKA1-AS1, SGK2, SPP1, AQP11, SLC35D1, ORAI1, LHFPL5, FADS1, SQSTM1, SERPINF2, EDC3, KLB, LOC401317, GLRX3, UBB, CCDC150, MYBBP1A, KIAA0319, CT83, CD36, LOC100505851, SSX5, LOC284788,
FGF14-IT1, EXO1, CYP2J2, ECHS1, KHK, GPC3, GARIN3, CYB5D1, LOC441025, LONRF3, ZC3H15, TVP23A, CTNS, NHEJ1, UBD, HPX, BEST2, C8G, NAGPA, ORMDL1, F11, KYNU, NQO2, GMFB, SLC61A1,
RMDN3, HNF4A, SLC39A1, GNAS-AS1, LRP8, ULK1, C1orf220, DAPK2, TINAG, BHMT, SPEM2, ME1, CTAG2, CDK5RAP1, GUCY2F, SCCPDH, FAM133A

Low expression (216):
H3-4 KRT1 SDHAF4 RAB28 PGLS FBXL5 VPS4B TMPRSS12 MTRFR DENR NIPSNAP2 NPVF IGSF22 SMIM19 KDSR ARL6IP4 TECPR2 BNIP3L PPP2R5C KMT5A TMEM128 ACYP2 IFT80 MED28 ZBTB25
NKG7 PRMT7 CCDC25 ATXN10 LIMD2 CHSY1 CHMP4A SLC12A2 SLC25A36 NSMCE1 CCNG2 SHISAL2A WDTC1 ZNF213 PLGRKT C2CD4B KLHL12 SNRNP35 DCAF16 BRD10 CRYZL1 TFDP1 DGLUCY OXCT1 FRYL
INTS9 SLC30A9 KAT6A PUDP RANBP6 MPHOSPH9 HCK ZDHHC1 CCP110 ATG2B LINC00339 CCNI HADH ODF2L CHMP7 TMEM134 STK17B CFAP119 CDKN1B PCYOX1L CPT2 LRRCC1 GMFG FOXJ2 MARCHF9
TRMT1L DCAKD IRF2BPL PRMT9 C1QTNF9 FLYWCH2 ETAA1 AEBP2 TBC1D5 PLCB3 PSIP1 CORO1A CETN3 SLC25A37 SARAF UBE3B CZIB RPL23AP32 PIGP NPHP4 ZNF395 LOC389906 GLT8D1 PARP6 PPP3CB
ANKLE2 ADNP2 TTI2 LAP3 ANKRD30B CPSF3 MYO9A PPHLN1 LOC100287896 ARHGEF17 TRAPPC2 SCLT1 CAB39 SLC45A4 DIABLO DCTN6 RNF170 XPO7 IMMP2L RNF135 ARMC1 C11orf65 RGS10 DDX47 RNF2
WDPCP RSBN1 RGL2 ZBTB12 ZCWPW2 ZER1 COQ6 IQCN WRN MED15 TDRD3 SDCCAG8 SAP30L AHDC1 INTS5 PAPPA CCER1 PITPNC1 WBP11 RNF169 GUCA1C STMN1 WASF2 PPP3CC FBXO42
MRPL35 KCNJ11 RAD23A CEP19 COX15 ZNF837 CLEC16A ZFAND1 RAB8A LOC100505685 ETV6 WRAP73 GTPBP1 UBALD2 PUM3 BORCS5 FAR1 CYP2W1 CDC42EP3 C12orf60 ENTPD4 PEX2 CSH1 C4orf33 C2orf80
MYO18B CSNK1E POLR3D ZNF26 COQ7 RELCH MEGF8 DYNLT2B C9orf72 LOC728819 TERF1 ARL6IP1 OBP2A PRNT INHA ANKRD37 ZNF497 INTS10 ETNK2 CEP63 HP1BP3 ATP6V1B2 CCDC90B SENP8 EIF2B1
KCTD13 SAP18 SMURF2 WDR25 KAT14 KCTD18 LOC374443 TSPAN11 TCFL5 PAFAH2 ARMC9 IFNA16 HYAL4 DZIP3 UBR7 FBXW4
